Organism: Homo sapiens
Source: Harmonizome dataset GO Biological Process Annotations 2025
Set type: biological process
Association: gene-biological process associations from curated gene annotations
Measurement: association by literature curation

Genes (45):
RXFP3, KIF14, PKP4, CDC25B, HDGF, ECT2, OR1A2, OPN1MW3, TAS1R2, CENPV, SHH, CDC42, OR2A4, TAS2R13, NKX3-1, GIPC1, KIF20B, KIF23, CUL3, CDC14A, SIRT2, SVIL, CDC14C, SSTR5, MRGPRX2,
TAL1, FGF1, PRKCE, CXCR5, DHDDS, FGFR2, RACGAP1, MAP10, DRD2, OPN1LW, CSPP1, RHOA, HTR2B, AURKB, SPAST, PKN2, CDC6, AURKC, DRD3, ZNF367

Gene set: positive regulation of cell division
Any process that activates or increases the frequency, rate or extent of cell division. (Gene Ontology, GO_0051781)
Link: http://amigo.geneontology.org/amigo/term/GO:0051781
